GO term: cargo receptor complex
Species: Rattus norvegicus
Database: Gene Ontology annotations
Description: Any protein complex that is part of a membrane and which functions as a cargo receptor.
Identifier: GO:0062137
Parent terms: is a membrane protein complex
Child terms with annotated genes: retrograde cargo receptor complex, Golgi to ER (2); low-density lipoprotein receptor complex (1)
Aspect: cellular component
Evidence codes: ISO sequence orthology

Genes annotated directly (2):
- Lman1 (lectin, mannose-binding, 1): part of, ISO
- Mcfd2 (multiple coagulation factor deficiency 2, ER cargo receptor complex subunit): part of, ISO

Further genes annotated to more specific terms (3):
- Lrp1 (LDL receptor related protein 1)
- Ergic3 (ERGIC and golgi 3)
- Ergic2 (ERGIC and golgi 2)
